Organism: Mus musculus
Source: UniBind robust binding sites (part 4 of 7)
Method: ChIP-seq peaks with a well-placed motif match, within 1000 bases of a transcription start site; from most of the collection's experiments

Genes with a site, most supported first, continued:
Card19, Gm22806, Gm26651, Syk, Auh, Hk3, Dbn1, Pcbd2, Fbxl21, Idnk, Gm48295, Zfp458, Zfp729b, Ube2ql1, Irx1, Gm8062, Tppp, Gm15912, Gm46430, ENSMUSG00000114125, Cenph, Gm19108, Gm48534, Gm47558, Gm48603,
Thrb, Ube2e1, Dusp13b, Gm35164, Stimate, Nt5dc2, ENSMUSG00000057606, ENSMUSG00000115523, Gpr15lg, Gm17173, Styx, Gm48912, Cnih1, Gm48933, Cgrrf1, ENSMUSG00000061510, Gch1, Atg14, Tep1, Gm26782, Rnase4, Ang, Arhgef40, Slc7a7, Ppp1r3e,
Gmpr2, Nedd8, Parp4, Trim13, Dleu2, ENSMUSG00000097997, ENSMUSG00000098626, Gata4, Prss55, Mir124a-1hg, Hmbox1, Ints9, Zfp395, Gm48449, Bnip3l, Sucla2, Rubcnl, Dnajc15, Naa16, Fbxl3, Rap2a, Ggact, 4930594M22Rik, Tmtc4, Ccdc152,
Ghr, Gm38341, Sema5a, Snhg18, Sdc2, Tspyl5, Vps13b, Snx31, ENSMUSG00000115537, Ywhaz, Gm10384, Klf10, Gm49077, Oxr1, Sybu, Derl1, Zhx1, Gm29394, Trib1, Peg13, Chrac1, Dennd3, Them6, Zc3h3, Pycr3,
Gfus, Sack1h, Grina, Slc52a2, C030006K11Rik, Card10, H1f0, Gm49544, Apobec3, Gm17597, Phf21b, Cntn1, Arid2, Pced1b, Amigo2, Cers5, ENSMUSG00000077443, Galnt6, Tmdd1, Espl1, Gm49479, Gtsf1, Glis2, Dnaja3, Usp7,
Ntan1, ENSMUSG00000099314, Marf1, Mir484, Tmem191, Ccdc74a, ENSMUSG00000116936, Arvcf, Alg3, Eef1akmt4, Eef1ece2, Fam131a, Thpo, Trp63, Il1rap, ENSMUSG00000116617, Muc13, Gm15657, ENSMUSG00000116916, Fam162a, Mix23, Cox17, ENSMUSG00000095464, Pla1a, B4galt4,
Tigit, Tfg, Riox2, Nsun3, Urb1, Mir6367, Hlcs, Lca5l, Dynlt1c, Tagap1, ENSMUSG00000101639, Afdn, Wdr27, 1600012H06Rik, Pdcd2, Gm50433, Zfp820, Gm7072, Hcfc1r1, Thoc6, Prss30, Mrps34, Eme2, Cramp1, Unkl,
ENSMUSG00000117577, Ciao3, Ccdc78, Wdr90, Rab40c, Gm16278, Pigq, Dusp1, Phf1, Tead3, Srpk1, Kctd20, ENSMUSG00000117080, BC004004, Rnf8, ENSMUSG00000098374, ENSMUSG00000117376, ENSMUSG00000089622, Hsf2bp, Rrp1b, Zfp763, Kifc1, ENSMUSG00000083522, Ppt2, Gm20460,
Tnxb, Abhd16a, Prrc2a, Ddx39b, Mir6975, Cenpq, Mmut, ENSMUSG00000073394, Lrrc73, Gm31143, Kat2b, Mllt1, Tnfsf9, Gm11110, C3, Gm17133, Akain1, ENSMUSG00000096988, Myl12b, Emilin2, E330032C10Rik, Memo1, Yipf4, Birc6, Map4k3,
ENSMUSG00000054957, ENSMUSG00000071040, Srbd1, Socs5, Fbxo11, Svil, Gm18763, Colec12, B4galt6, Rnf138, Rprd1a, Tpgs2, AW554918, Syt4, Slc25a46, ENSMUSG00000092124, Sap130, ENSMUSG00000091561, Pcdhga3, Rell2, Pcdh1, Prelid2, Sema6a, Csnk1g3, Gm24514,
Gramd2b, Prrc1, Slc26a2, ENSMUSG00000097324, Gm50354, Gm50353, Gm50228, Malt1, Chmp1b, Gm50169, Spire1, Psmg2, Cep76, ENSMUSG00000064706, ENSMUSG00000118294, Gm18978, Zfp407, Clcf1, ENSMUSG00000117873, ENSMUSG00000093346, Bbs1, Eif1ad, Banf1, 4930481A15Rik, Frmd8,
Vps51, Taf6l, Eml3, Rom1, Mta2, Ms4a20, Ms4a19, Cep78, C130060C02Rik, Fxn, Plpp6, Spata6l, Cdc37l1, Rcl1, Sgms1os1, Atad1, Exoc6, Ankrd2, Hoga1, Slc25a28, BC037704, Bloc1s2, Pdcd11, Atp5mk, Gpam,
ENSMUSG00000118099, Trub1, Hspa12a, Rab11fip2, ENSMUSG00000091378, Nmt2, Usp6nl, Pfkfb3, Gm37975, Rsu1, Gm13270, Nxph2, Cacna1b, Nsmf, ENSMUSG00000092845, Nrarp, Paxx, Adamtsl2, Ass1, Exosc2, Gm37169, Dpm2, Zbtb43, Mvb12b, Lhx2,
Acvr1c, Tanc1, Pla2r1, Scn2a, Stk39, Gm13633, Hoxd8, Hoxd3, Zfp385b, Frzb, Pacsin3, Prr5l, ENSMUSG00000085417, Gm13869, Abtb2, Lmo2, Fbxo3, 4931422A03Rik, Dnajc24, ENSMUSG00000074981, Kif18a, Scg5, Fsip1, Gpr176, Ccdc9b,
Bahd1, Ino80, Rtf1, Tyro3, Tmem87a, Ganc, Ubr1, Tgm5, Map1a, Pdia3, Catsper2, Hypk, Ctdspl2, Mageb3, Gatm, Myef2, Ctxn2, Gpat2, Fahd2a, Morrbid, Gm25703, Lzts3, Snap25, Snx5, Mgme1,
ENSMUSG00000084837, Zfp1001, Entpd6, Nsfl1c, Tbc1d20, Rbck1, ENSMUSG00000076231, ENSMUSG00000081751, Aar2, Myl9, Lbp, Ywhab, Zswim1, Pcif1, Zfp335, Zfp335os, Zfp334, Cse1l, Gm17096, B4galt5, Gm20431, Peds1, A530013C23Rik, Pfdn4, Mrgbp,
Dido1, Slc17a9, Rgs19, Mrps28, Gm43834, Exosc9, 4930577N17Rik, Gm38252, Mme, Kcnab1, Ptx3, Gfm1, 1110032F04Rik, Gm17641, Trim59, Nmd3, Platr10, Rapgef2, Glrb, Pdgfc, ENSMUSG00000074513, Cd1d1, Syt11, ENSMUSG00000078684, Rusc1,
Efna1, Lenep, Cks1b, Shc1, Gm24608, Mir7669, Setdb1, Ensa, Sf3b4, ENSMUSG00000097204, H2ac20, H2bc21, ENSMUSG00000094812, Slc22a15, Dennd2c, Rsbn1, Gm29560, Rbm15, Amigo1, Psrc1, Gm12522, Aknad1, Rnpc3, Vcam1, Prss12,
ENSMUSG00000105784, Tifa, Hadh, Cenpe, Ppp3ca, Pdlim5, Sh3glb1, Col24a1, Znhit6, ENSMUSG00000097183, Gm25056, Zranb2, ENSMUSG00000105834, ENSMUSG00000099186, 8430436N08Rik, Dpy19l4, Atp6v0d2, Coq3, Epha7, Rragd, Pm20d2, Mob3b, Glipr2, Tbc1d2, Nr4a3,
Tmeff1, Pakap, Svep1, Zkscan16, ENSMUSG00000073843, Zfp37, Rgs3, Tnc, Mpdz, Zdhhc21, Tm2d1, ENSMUSG00000088548, Jak1, Ak4, Lrp8, Txndc12, Ttc39a, Hectd3, Hivep3, Exo5, Zfp69, Fhl3, Mrps15, Thrap3, Tmem35b,
Dlgap3, Kpna6, 1700003M07Rik, Pef1, Pum1, Tent5b, Trnp1, Ubxn11, Rsrp1, Fuca1, ENSMUSG00000059291, Micos10, Gm16287, Arhgef10l, Plekhm2, Dnajc16, Efhd2, Gm29367, Lzic, Nmnat1, Gpr157, Eno1, Zbtb48, Gm13645, Nphp4,
Pank4, Atad3a, Atad3aos, Ccnl2, Rnf223, AW011738, ENSMUSG00000105864, Steap2, Abcb1b, Gm5106, Gm6650, Sema3c, 4921504A21Rik, A630072M18Rik, Fgl2, ENSMUSG00000088359, ENSMUSG00000096832, Slc4a2, Actr3b, ENSMUSG00000090671, Selenoi, Cenpa, Fndc4, Nsd2, Zfyve28,
Cfap99, Mir7036b, Slc2a9, ENSMUSG00000077696, ENSMUSG00000106768, Usp46, Ereg, Gm19610, Cdkl2, Stbd1, Ccng2, Gm42759, Abraxas1, Gm43514, Cds1, Wdfy3, 1700016H13Rik, Klhl8, ENSMUSG00000105826, Fgfrl1, Pole, Pxmp2, Wscd2, Oasl1, Gm13822,
Sirt4, ENSMUSG00000086849, Med13l, Ptpn11, Pheta1, Rhof, Setd1b, Gm15751, Denr, Scarb1, Bri3bp, Nipsnap2, Psph, Cct6a, Gm43481, Rfc2, Gm43372, Baz1b, ENSMUSG00000106913, Fkbp6, Alkbh4, Fis1, Gnb2, Nyap1, Ap5z1,
Smurf1, Flt3, Gm26597, Gm8675, Gm42642, Thsd7a, Gm42547, Zfp800, Prrt4, Flnc, Tspan33, Mest, Mir29a, 1700065J11Rik, Zc3hav1l, Fmc1, Slc37a3, Zfp467, Snx10, Gm25726, Ndnf, Gm44289, 2610300M13Rik, Tcf7l1, Bola3,
B230319C09Rik, Vax2os, Paip2b, Gm7498, Tprkb, Nat8f1, Tgfa, Snrpg, Rab43, Ruvbl1, Txnrd3, Gm45217, ENSMUSG00000108574, Rbsn, Prickle2, Lrig1, Prok2, Gm26748, Shq1, ENSMUSG00000100219, Rad18, Tada3, Arpc4, Brk1, Irak2,
H1f8, Depp1, Gm43863, Zfp248, Usp18, Phc1, Ptms, Zfp384, Tapbpl, Tspan9, Fkbp4, Gm10069, Olr1, Dusp16, Slco1a6, Bcat1, Gm15706, Amn1, Gm29708, Dnaaf3, Zfp628, Gm16306, Smim17, Zscan18, ENSMUSG00000109594,
Zbtb45, Napa, Bbc3, Irf2bp1, Relb, Gsk3a, Map3k10, Gmfg, Ech1, Zfp14, 1700020L13Rik, Wdr62, Lsr, Fam187b, Fxyd5, ENSMUSG00000086184, Chst8, Zfp976, Cd33, 1700028J19Rik, 2410002F23Rik, Gm28496, Nucb1, Tph1, Uevld,
Nipa1, Tjp1, Gm44752, Aldh1a3, Gm45102, Gm44946, Gm44951, Idh2, Ap3b2, Mesd, Gm49493, Ctxnd1, Fah, Tmem135, Gm44995, Myo7a, Fam168a, Arap1, ENSMUSG00000110239, Or51d1, Tmem9b, 4930431P19Rik, ENSMUSG00000108359, Gprc5b, Thumpd1,
ENSMUSG00000053358, Gga2, Xpo6, Nfatc2ip, Bcl7c, Mir762, Prss36, ENSMUSG00000050066, Dock1, Ptdss2, Rassf7, Dusp8, ENSMUSG00000109958, Lsp1, Ascl2, Cd81, R74862, Nadsyn1, Ppfia1, LTO1, Bc1, Ccnd1, Efnb2, ENSMUSG00000040467, ENSMUSG00000088641,
Mir9768, Tfdp1, Upf3a, Agpat5, Gm21769, 6820431F20Rik, Vps36, Thsd1, Ikbkb, Kat6a, Sfrp1, Adam9, Tm2d2, Rnf170, Hook3, Gm45692, Adrb3, Nrg1, Mfhas1, Cldn23, Trmt9b, Vps37a, Cnot7, Fat1, ENSMUSG00000110409,
Ufsp2, Cfap96, Ing2, ENSMUSG00000074357, Cdkn2aip, Spcs3, Clcn3, Gm10033, Pbx4, Ssbp4, Gm45546, Bst2, Cherp, Hmgxb4, Slc10a7, Rbmxl1, ENSMUSG00000094594, ENSMUSG00000109587, Inpp4b, Tbc1d9, ENSMUSG00000074228, Pkn1, Il27ra, ENSMUSG00000118643, 4921524J17Rik,
1700051O22Rik, Zfp423, Nkd1, Gm6658, Amfr, Nlrc5, Psme3ip1, Rspry1, Kifc3, Setd6, Plekhg4, Enkd1, 4933405L10Rik, Nfatc3, Utp4, Chtf8, Derpc, Mir140, ENSMUSG00000084808, Gabarapl2, Cdyl2, A330074K22Rik, Zcchc14, Slc7a5, ENSMUSG00000074052,
Nup133, Gm45890, Agt, Egln1, Ntpcr, Pard3, Dync2h1, Dcun1d5, 1700012B09Rik, Raver1, ENSMUSG00000086016, ENSMUSG00000111497, Herpud2, Gm29642, Septin7, ENSMUSG00000097701, Srpra, Foxred1, Ei24, Tbcel, Rps25, Trappc4, Gm24166, Mpzl3, Gm48840,
Gm11149, Alg9, Sik2, 4930550C14Rik, Ube2q2, Etfa, Pstpip1, Gm47175, Snx33, Islr, ENSMUSG00000095956, Cln6, Lctl, ENSMUSG00000059237, Gm19353, Lysmd2, Gm38254, Sh3bgrl2, Plod2, B430319G15Rik, Paqr9, Zbtb38, Nmnat3, Ephb1, Rab6b,
Topbp1, Uba5, Acad11, Nudt16, Inka1, Ip6k1, 4930535L15Rik, Apeh, Dalrd3, P4htm, Prkar2a, ENSMUSG00000025646, Lrrfip2, Cnot10, Golga4, Acaa1b, Acaa1a, Csrnp1, ENSMUSG00000111639, Ulk4, ENSMUSG00000110863, Higd1a, ENSMUSG00000111079, Lars2, Lztfl1,
Ppp2r3d, Plp2, Wdr45, Gm45208, Gm6787, Gm5383, Zfp300, Gm5124, Pgrmc1, Zdhhc9, Rap2c, Arhgef6, Fmr1, ENSMUSG00000098736, Gdi1, F8, Fundc2, Pdk3, ENSMUSG00000085314, Gm14902, Phka1, Armcx3, Slc25a53, Kantr, Vegfd,
Ofd1, Trappc2, Rgs20, Cpa6, ENSMUSG00000101610, Stau2, Ube2w, Gm38342, Pi15, Smap1, Dst, Cnnm4, ENSMUSG00000101395, Gulp1, Col5a2, Gm28906, Gm37535, Trak2, Als2, Gm26813, Cd28, Pard3b, Gm13754, Gm28982, ENSMUSG00000102140,
Gm28927, ENSMUSG00000094655, Igfbp2, Slc11a1, Obsl1, Slc4a3, Rnf228, 2310015K22Rik, Dock10, Rhbdd1, Gm28942, Gm47959, Krtap28-13, Mir6353, Gm45908, Ugt1a7c, Ugt1a6a, Ramp1, Scly, Per2, Macir, ENSMUSG00000054006, Gm26080, Inhbb, Mcm6,
Rab7b, Slc60a1, Atp2b4, Gm28441, Syt2, Gm37949, Phlda3, Gm5833, B3galt2, Niban1, Lamc1, Gm29282, Ralgps2, ENSMUSG00000101905, 1700029M03Rik, Tmco1, Pfdn2, Nit1, Cd244a, Ncstn, Copa, Igsf9, Akt3, Sccpdh, Susd4,
Taf1a, 9630028B13Rik, Tatdn3, Nsl1, D730003I15Rik, Hsd11b1, Nup43, Rab32, Epm2a, Gm18942, Map3k5, Pde7b, Eya4, Ccn2, Akap7, Tmem200a, Rnf217, Fig4, Ak9, Afg1l, Dcbld1, Nus1, Gm47917, Man1a, Gm16998,
Hsf2, 4930467K11Rik, Duxf3, Cdh23, Tspan15, Rufy2, 4930545H06Rik, Gm15398, Gm49325, 1700009J07Rik, Aire, Tektl1, Shc2, Gm47163, Rnf126, Plppr3, ENSMUSG00000095615, Cirbp, Tmprss9, Diras1, Gm16099, Tektip1, Mir1191b, AU041133, 1500009L16Rik,
Tcp11l2, Ric8b, Abtb3, Chpt1, Gm17745, Plxnc1, ENSMUSG00000089146, ENSMUSG00000112544, Gm18409, Cep290, Tmtc3, Gm35722, Tbc1d15, Kcnmb4, Kcnmb4os2, ENSMUSG00000104443, Mir763, Atp23, Avil, Lrp1, Gm16229, Atp5f1b, Snord59a, ENSMUSG00000111947, Baz2a,
Gls2, Gm26347, Ormdl2, Sarnp, Bloc1s1, Neurod4, Gm31793, Tcn2, Tbc1d10a, Lif, Nf2, Nefh, Gm22123, Upp1, Grb10, Otx1, ENSMUSG00000092626, Ahsa2, 1700030C12Rik, Gm47279, Pnpt1, Gm8098, Ttc1, Il12b, Canx,
Uqcrq, P4ha2, Tnip1, Atox1, Mrpl22, Sh3bp5l, Wnt9a, Pld6, Pemt, ENSMUSG00000098349, Gid4, Atpaf2, Top3a, Smcr8, Fbxw10, ENSMUSG00000055134, Arhgef15, Kcnab3, Tnfsf13, Zbtb4, Elp5, Alox12, Kif1c, Inca1, C1qbp,
Gm28180, Tmem97, Nlk, Slfn10, Bcas3, Vmp1, Ptrh2, B230206L02Rik, Abcc3, Ppp1r9b, Kat7, Gm11520, Igf2bp1, Gm29202, Gm11537, Copz2, Mir152, Sp6, Srcin1, Epop, Zpbp2, Msl1, Krtap2-20, Krtap4-2, ENSMUSG00000087265,
Kcnh4, Stat3, Aoc3, Etv4, Cd300lg, Nags, ENSMUSG00000087339, Hrob, Dcakd, Map3k3, Ern1, 1810010H24Rik, Gm11715, Prkca, Axin2, 1700092K14Rik, Nt5c, Sumo2, Nptx1, Nploc4, Cbr2, Ccdc57, Csnk1d, Sectm1b, Foxk2,
Hs1bp3, Smc6, Gen1, Mycn, Gm18114, Gm48607, Pdia6, 1700030C10Rik, Prkar2b, ENSMUSG00000092931, Scfd1, Gm22973, Gm46355, Jkamp, Six1, Plekhg3, Mir5135, Fntb, Churc1, Atp6v1d, Eif2s1, Gm47766, Slc8a3, Gm48242, Aldh6a1,
Lin52, Angel1, Gstz1, Pomt2, Gm48664, Tdp1, Dglucy, Chga, Serpina3h, Bdkrb1, Eml1, Ankrd9, Gm48248, Kif26a, Pacs2, Crip1, Ncapg2, D430020J02Rik, Gm48838, ENSMUSG00000113259, Akr1c14, Klf6, Idi1, Gm48574, ENSMUSG00000087872,
Rala, ENSMUSG00000113528, Epdr1, H3c11, Gm11333, C230035I16Rik, ENSMUSG00000104750, H3c4, ENSMUSG00000105924, Nrsn1, A530084C06Rik, ENSMUSG00000098266, Serpinb1c, Psmg4, Nrn1, Ssr1, Nup153, Spin1, Gadd45g, Msx2, Simc1, Rgs14, Pdlim7, Pitx1, Klhl3,
ENSMUSG00000021557, Gm48390, ENSMUSG00000114452, Dapk1, Prxl2c, Zfp456, Gm28041, Ice1, Irx2, ENSMUSG00000093587, Lpcat1, Arsk, Skic3, ENSMUSG00000089827, Edil3, Ap3b1, Gm9776, Poc5, Cartpt, Adamts6, Cwc27, Srek1ip1, Zswim6, Plk2, Mtrex,
Dhx29, Parp8, Hcn1, Tmem267, 3110070M22Rik, Gm11100, Gm48857, Usp54, ENSMUSG00000099966, Vcl, Gm37590, Zcchc24, Anxa11, Hacl1, Btd, Gm49387, Gm49202, Gm17110, Gmfb, Fbxo34, 4930538L07Rik, Tmem260, Ang2, Traj5, Ap1g2,
Dhrs4, Rnf31, Psme2, Zmym5, 2410022M11Rik, Il17d, Sap18, Mir3077, Tnfrsf19, Ints6, Mtmr9, Extl3, Dock5, Xpo7, Mlnr-ps, Rcbtb2, Lpar6, Gm49061, Klhl1, Bora, Mzt1, Uggt2, Gm16835, Farp1, 2610035F20Rik,
Mroh2b, Gm2150, Nadk2, ENSMUSG00000115151, Mtdh, Fbxo43, Rims2, Gm49439, Gm16006, Fbxo32, Gm15943, Ndufb9, Tatdn1, Adcy8, Ccn4, Gm28113, Hgh1, Lrrc24, Ddx17, Cbx7, Sack1f, Ep300, ENSMUSG00000103520, Csdc2, Shisa8,
Pheta2, Pnpla3, Mir6392, Lncppara, Tbc1d22a, Tafa5, Panx2, Mapk12, Kif21a, Pus7l, Irak4, Tmem117, Slc38a2, Gm38144, Hdac7, Wnt10b, Nckap5l, ENSMUSG00000096448, Smagp, Tns2, Map3k12, Npff, Zfp263, 4930562C15Rik, Sec14l5,
Gm41414, Atf7ip2, ENSMUSG00000115911, Prkdc, Mcm4, ENSMUSG00000096434, Dgcr2, Gm20518, Slc25a1, Comt, Vwa5b2, Gm49748, Ece2, Psmd2, Chrd, Etv5, BC106179, ENSMUSG00000098103, Mb21d2, Plaat1, ENSMUSG00000097621, Pigz, Gm49731, Slc49a4, Ndufb4,
Adprh, ENSMUSG00000097576, Cip2a, Dzip3, Senp7, Impg2, Cmss1, Usp25, Jam2, Ltn1, Cct8, B130034C11Rik, Donson, Gm10785, ENSMUSG00000097768, Gm23692, Get1, Cldn20, Tmem242, ENSMUSG00000076038, Slc22a3, Airn, Igf2r, Gm7177, Zfp51,
Gm49691, Zfp944, Zfp758, Zfp946, Bicdl2, Cldn9, Zfp598, Hs3st6, Nme3, Ift140, Gm50295, Snrpc, Mapk13, Cmtr1, Abcg1, Gm50455, Cbs, Zfp101, Tapbp, Rnf5, ENSMUSG00000073415, Bag6, H2-D1, ENSMUSG00000092219, H2-T23,
Trim26, ENSMUSG00000106106, Slc29a1, Gm25008, Ttbk1, Gm20517, Bysl, Med20, Tomm6, Tfeb, Nfya, Oard1, Uhrf1, Lonp1, Efna5, Gm18138, Rab31, ENSMUSG00000073374, Myom1, Ndc80, Mettl4-ps1, Lclat1, Slc30a6, Gm50030, Cebpzos,
Cdkl4, Kcng3, C430042M11Rik, ENSMUSG00000117393, Dync2li1, Gm49969, Stpg4, Gm1976, Gm50065, Mkx, ENSMUSG00000117356, Rbbp8, Gm50069, Mir1901, Gprasp3, Cabyr, Garem1, Nol4, Galnt1, Epb41l4aos, Gm23639, Egr1, Snhg4, ENSMUSG00000100320, Gm41693,
Gm10544, Pcdhb17, Mir6981, Gnpda1, Arhgap26, Gm15334, Dcp2, Ccdc112, Ticam2, 9130209A04Rik, Dtwd2, Gm16283, Gm41724, Snx24, ENSMUSG00000086607, Fbn2, Ndst1, Csnk1a1, ENSMUSG00000118163, Lman1, Gm50153, Cep192, 4930549G23Rik, Mbd2, Gm20544,
Ctif, Katnal2, ENSMUSG00000097593, 4930592I03Rik, Timm21, Fbxo15, Socs6, Chka, ENSMUSG00000082848, Tmem134, Aip, Rad9a, Gm30082, Ctsf, Peli3, Rin1, Drap1, AI837181, Fkbp2, Zbtb3, Gm50343, Cd6, ENSMUSG00000117699, Ostf1, Nmrk1,
Smc5, Pgm5, Dmrt3, Slc1a1, Brd10, Il33, Pten, Cep55, Rbp4, Slc35g1, Frat1, Gm24400, Sfxn3, Trim8, Gsto2, ENSMUSG00000117827, Emx2os, Nanos1, Grk5, Frmd4a, Dhtkd1, ENSMUSG00000085716, Pter, Slc39a12, Dnajc1,
Gm13415, Nelfb, Npdc1, Rabl6, Camsap1, ENSMUSG00000082357, Dipk1b, Slc2a6, Mrps2, Tsc1, Spout1, Ier5l, Uck1, Lrsam1, Rpl12, Angptl2, Gm13537, Gltd3, Morn5, Ndufa8, Ppp6c, Epc2, Kif5c, Gm13522, Galnt13,
Gm37964, Fastkd1, Ppig, Itga6, Map3k20, Ola1, Chn1os1, Atf2, ENSMUSG00000097187, Gm13905, Depdc7, Bdnf, Gm36979, Inafm2, Itpka, Sptbn5, Tubgcp4, Zscan29, Gm22953, Serinc4, Duoxa2, Duox2, Duoxa1, ENSMUSG00000053615, Shc4,
Dusp2, Bub1, Sirpa, Idh3b, Slc4a11, Smox, Btbd3, Gm11687, Rbbp9, Apmap, Snph, Tmem74b, Dnmt3b, ENSMUSG00000079000, E2f1, Chmp4b, Mtcl2, ENSMUSG00000084113, Tti1, Rprd1b, Chd6, Gm45447, Ttpal, ENSMUSG00000087129, Matn4,
Wfdc2, Dnttip1, Wfdc3, Slc12a5, ENSMUSG00000085274, ENSMUSG00000085618, Kcnb1, 1110018N20Rik, ENSMUSG00000085914, Pard6b, Nfatc2, Zfp217, Gm16796, Gm14325, ENSMUSG00000070461, Zbtb46, Samd10, Zbtb10, Fabp5, Impa1, Dnajc5b, Gm29137, Mannr, ENSMUSG00000065361, ENSMUSG00000102505,
Gpr160, Phc3, ENSMUSG00000054779, Gm43820, Gm42752, Gm5103, Naa15, ENSMUSG00000104166, Rfxap, Gm42607, Nbea, Ssr3, Kpna4, Pdcd10, Gask1b, ENSMUSG00000102191, Tlr2, Etv3, Glmp, Gm37584, Ssr2, Khdc4, Gm43714, Pbxip1, Ube2q1,
Jtb, Ints3, S100a16, Tdrkh, Pogz, Tars2, Rprd2, Otud7b, H3c15, H3c13, ENSMUSG00000064796, Terc, ENSMUSG00000095260, Nudt17, Prkab2, Sike1, Gm25009, ENSMUSG00000000562, ENSMUSG00000074344, Ampd2, Gm12500, Cyb561d1, Gpsm2, Extl2, Slc30a7,
Gpr88, Synpo2, Gm42973, Neurog2, Gm43349, Aimp1, Tbck, Npnt, Eif4e, Mir1956, Gtf2b, Gm43445, Ddah1, Syde2, Ak5, ENSMUSG00000106024, Plag1, Chchd7, Decr1, ENSMUSG00000046219, Gm11906, Manea, Aqp7, Arid3c, Tpm2,
Polr1e, Tomm5, Alg2, Sec61b, Fktn, Lpar1, Gm12593, Ptbp3, ENSMUSG00000046145, ENSMUSG00000086413, Haus6, Mllt3, Gm12631, Gm12609, Ift74, Junos, Usp1, Dock7, Gm12681, Alg6, Cachd1, Prkaa2, Gm12726, Usp24, Ttc4,
Cyb5rl, Mrpl37, Cpt2, Podn, Zyg11b, Ttc39aos1, Cdkn2c, Tmem275, Lurap1, Akr1a1, Eif2b3, Plk3, ENSMUSG00000087807, Cited4, Nfyc, Gm55994, Bmp8a, Phc2, Azin2, Bsdc1, Srsf4, Gmeb1, Ahdc1, Wdtc1, Nudc,
Gm37583, Cdc42, Camk2n1, Otud3, Akr7a5, Slc66a1, Cplane2, Gm13059, ENSMUSG00000082248, Fbxo6, Cenps, Ctnnbip1, Gm24381, Camta1, Kcnab2, Hes5, Gm20421, Rer1, Morn1, Ssu72, Mxra8os, Dvl1, Ube2j2, Isg15, Lrrd1,
Abcb4, Sema3d, Gsap, ENSMUSG00000086729, Abcf2, Smarcd3, Gm43611, Dpysl5, Mapre3, Ucn, Mpv17, Gm10463, Prr14l, Ctbp1, Mxd4, Add1, Stx18, Zbtb49, Lyar, Zfp518b, Gm4754, ENSMUSG00000107193, Mir6417, Klhl5, ENSMUSG00000106706,
Atp10d, Nipal1, Gm43717, Ociad1, Gm28865, Igfbp7, Cxcl9, Gm11111, Slc10a6, Hsd17b11, Ep400, Gm15559, Ttc28, Ssh1, Mir7028, Pxn, Cit, 4933424N20Rik, ENSMUSG00000098072, Fbxo21, ENSMUSG00000088085, ENSMUSG00000086847, Hvcn1, Gm44574, Gm38102,
Cfap251, ENSMUSG00000106261, Tctn2, Mmp17, Vps37d, Lrwd1, 4933404O12Rik, Ap1s1, Pop7, 9130604C24Rik, Irs3, C130050O18Rik, Fscn1, Ints15, Gm42501, Gm43397, Bri3, Trrap, Arpc1a, Slc46a3, Gm15406, Hsph1, ENSMUSG00000092806, Bet1, Sgce,
Peg10, Mios, Tmem106b, Gm4876, Strip2, Smkr-ps, Zc3hc1, Gm43800, Podxl, Chchd3, Exoc4, Bpgm, Gm13862, Ubn2, Clec2l, Dennd2a, Ephb6, Tcaf1, Arhgef5, Gm44731, Gm25283, ENSMUSG00000092928, ENSMUSG00000093085, Tmem176a, Tmem176b,
Spmip4, Jazf1, Tril, Gm16499, Mturn, Gm28402, Mindy4, Ghrhr, Pyurf, Gm42889, ENSMUSG00000107440, Gm44202, Gm20383, Vax2, ENSMUSG00000098848, Cyp26b1, Snrnp27, Efcc1, Gm44210, Cnbp, ENSMUSG00000107798, Gata2, Nr2c2, Adamts9, ENSMUSG00000088699,
ENSMUSG00000108076, Bhlhe40, 0610040F04Rik, Oxtr, Rpusd3, Gm43912, Vgll4, Alox5, Tmem121b, Pex26, C1rl, C1ra, Gm45234, Cops7a, 2310001H17Rik, Clec12a, Gm17088, Borcs5, Cdkn1b, Wbp11, Art4, Rerg, Recql, Golt1b, Irag2,
Itpr2, Mrps35, Bicd1, Myadm, Tnnt1, Ssc5d, Zfp865, Zfp78, Zfp418, Nop53, ENSMUSG00000093249, Gm45508, Slc1a5, Pnma8c, Six5, ENSMUSG00000108854, Ppp1r37, Pvr, ENSMUSG00000090075, Zfp111, Rps19, Atp1a3, B9d2, Hnrnpul1, Gm29763,
Itpkc, Sptbn4, Blvrb, Ttc9b, Zfp36, Mrps12, Sars2, Rinl, ENSMUSG00000109017, Fam98c, ENSMUSG00000099098, Ggn, Psenen, U2af1l4, Gm49396, Gm10640, Wtip, ENSMUSG00000108737, Gm12781, Gpatch1, Zfp939, ENSMUSG00000046372, Gm44573, Zfp141, ENSMUSG00000108783,
Akt1s1, Tbc1d17, Mir707, Atp10a, Lrrk1, ENSMUSG00000109329, Gm7627, B130024G19Rik, ENSMUSG00000109021, Gm36633, 1700011C11Rik, Unc45a, Crtc3, Btbd1, Gm44916, Gm39043, Tlnrd1, Ccdc89, Ddias, Prcp, Tsku, Coa4, Gm44545, Fchsd2, Atg16l2,
ENSMUSG00000110195, Inppl1, Anapc15, Numa1, Stim1, Scube2, Ipo7, Gm45355, Copb1, Syt17, Pdzd9, ENSMUSG00000108935, Arhgap17, Il21r, Gm45141, Cln3, Aldoa, Fbrs, ENSMUSG00000108696, Tgfb1i1, Sec23ip, Gm44672, Bub3, Zranb1, Ctbp2,
Mki67, Mgmt, Pwwp2b, Adgra1, Utf1, Fuom, Irf7, Polr2l, Ctsd, Cdkn1c, Xab2, Pet100, ENSMUSG00000109056, Tnfsf13b, Ankrd10, Mir7238, Gm7669, Champ1, Gm5907, Gm20797, Vdac3, Polb, Htra4, Ash2l, ENSMUSG00000109953,
Gm29243, Eri1, ENSMUSG00000110116, ENSMUSG00000110321, Tusc3, Zdhhc2, Pdgfrl, Tlr3, Gm45542, ENSMUSG00000077499, ENSMUSG00000105754, Casp3, Primpol, Vegfc, Palld, Csgalnact1, Crtc1, Rex1bd, Fkbp8, Iqcn, Slc5a5, Dda1, Jak3, Zfp709, Ap1m1,
Slc35e1, ENSMUSG00000097000, Smim7, Nr3c2, Gypa, Gab1, Il15, Adgrl1, Gadd45gip1, Syce2, Cks1brt, ENSMUSG00000084895, Cnep1r1, ENSMUSG00000109669, Cmtm4, Ripor1, Ctcf, Tsnaxip1, Ranbp10, Slc12a4, Pla2g15, Phlpp2, Gm17344, Fa2h, ENSMUSG00000098109,
Cyba, Spata2l, ENSMUSG00000097637, Vps9d1, Zfp276, Rbm34, Yap1, Gm45494, Maml2, Zfp560, ENSMUSG00000110910, S1pr2, Icam5, Mir1900, Gm47079, Angptl8, Dock6, Zfp599, Gm39307, Anln, Gm1110, Cdon, Pate1, Chek1, Grik4,
Ddx6, Tmem25, Gm48702, ENSMUSG00000110997, Tmprss5, Poglut3, Rab39a, Tspan3, Imp3, Ulk3, Arid3b, Gm33180, Hexa, Coro2b, Skor1, Smad6, Snapc5, Rab11a, Dpp8, Ca12, Gm47110, M5C1000I18Rik, Vps13c, Mir3109, Cgnl1,
Rfx7, 4930509E16Rik, Pigb, Pigbos1, Atosa, Mapk6, 4933433G15Rik, Tmod3, ENSMUSG00000111423, Phip, ENSMUSG00000056031, ENSMUSG00000103710, ENSMUSG00000093937, ENSMUSG00000101357, Pcolce2, Gm16127, ENSMUSG00000097777, ENSMUSG00000056418, Slc25a36, Pccb, Ppp2r3a, Atp2c1, Acy1, Zmynd10, Sema3b,
ENSMUSG00000102324, Sema3f, Ccdc71, Qars1, Plxnb1, Nme6, ENSMUSG00000070282, Ptpn23, Myl3, Ubp1, Gm27002, Rbms3, Cmc1, Gm17399, Eomes, Ctdspl, Scn5a, Rpl14, Sec22c, Gm47137, Gm35549, Limd1, Prickle3, Ftsj1, Xk,
AA414768, Cask, Cdk16, Dock11, Akap17b, Upf3b, Bcorl1, Slc9a6, Gabre, Lage3, Prrg1, Gspt2, Msn, Pja1, Foxo4, Rps4x, Chic1, Ftx, ENSMUSG00000099126, Uprt, Taf9b, Gm14985, Trmt2b, Timm8a1, Mir7093,
Tceal8, Prps1, Ammecr1, Pak3, Il13ra2, Maged2, Hsd17b10, Iqsec2, Mageh1, 9530051G07Rik, Nhs, Syap1, Tmsb4x, Eif2s3y, Uty, Xkr4, ENSMUSG00000102706, ENSMUSG00000097797, Sgk3, Tcf24, Gm15818, Prex2, Msc, ENSMUSG00000054493, Rpl7,
Tfap2b, Mir30a, Unc50, Coa5, Gm43213, 4930594C11Rik, Lonrf2, Npas2, Cnot11, Creg2, ENSMUSG00000091937, Map4k4, Mettl21c, Gm16107, Hecw2, Ankrd44, Fzd7, Ica1l, ENSMUSG00000088973, ENSMUSG00000073656, Rpe, Kansl1l, Acadl, Gm5528, Igfbp5,
Mir1928, Arpc2, Rnf25, Stk36, ENSMUSG00000099204, Inha, Pax3, ENSMUSG00000113973, Gm18304, Trip12, Fbxo36, Slc16a14, Itm2c, ENSMUSG00000087538, Gigyf2, Gm38312, Twist2, Gm29101, Pask, Gm7967, Dsel, Tmem177, Dbi, 3110009E18Rik, Rab3gap1,
Slc45a3, Gm29103, Btg2, Gm37759, Nek7, ENSMUSG00000103152, Lhx9, Kcnt2, Cdc73, C230024C17Rik, Rgsl1, Glul, Teddm2, Mir8114, Mrps14, Gm37634, Scyl3, Atp1b1, Gm37982, Sh2d1b1, Fcer1g, Tagln2, Ifi207, Or10aa3, H3f3a,
H3f3aos, Lefty1, Iars2, Gm37785, Gpatch2, ENSMUSG00000097925, Pacc1, A130010J15Rik, Gm38036, Syne1, B430219N15Rik, Plagl1, Gm47710, Myb, ENSMUSG00000097012, LOC139637970, ENSMUSG00000112397, Gm48159, Tpd52l1, Gm26564, Slc60a2a, 9030612E09Rik, Gcc2, Mcu, ENSMUSG00000071280,
Stox1, Dna2, Ccdc6, Mrln, Slc16a9, Tfam, Gm26402, Col6a2, Col18a1, Cstb, Cimap1d, Madcam1, Gzmm, Prss57, Tmem259, Efna2, Gm15124, Gm15123, Mex3d, Oaz1, Lmnb2, Slc39a3, Smim44, Gm16105, ENSMUSG00000076228,
Gm16106, Uqcc6, Gm47073, ENSMUSG00000112084, Appl2, Gm38575, Ascl4, Timp3, Dram1, Gm47591, Tmpo, Nr2c1, Ndufa12, Gm29684, 2310039L15Rik, ENSMUSG00000080347, Zdhhc17, Gm28592, Atxn7l3b, ENSMUSG00000097185, Gm47534, Tph2, Zfc3h1, Frs2, Cpm,
Slc35e3, Grip1, Gm47009, Gm48878, Gm47582, Gm36208, Gm30539, Slc26a10, F420014N23Rik, Pip4k2c, Dctn2, Ddit3, ENSMUSG00000092384, LOC139637967, Mars1, Gli1, Stat6, Nab2, Rps26, Patz1, Smtn, Mtfp1, Mir3060, Rasl10a, Dbnl,
Pgam2, Aebp1, Gck, Ddx56, Ppia, Adcy1, Gm11992, Sun3, 4933406G16Rik, Cimip6, Pank3, ENSMUSG00000080749, Nudcd2, Hmmr, Gm12148, Adra1b, Havcr2, Sgcd, Irgm1, Or2y1, Flt4, Cnot6, Gfpt2, ENSMUSG00000108218, Tcf7,
Slc22a21, Gpx3, G3bp1, Zkscan17, 4933439C10Rik, Cops3, Flii, Sack1g, Zfp286, Mir744, ENSMUSG00000087058, Stx8, Cfap52, C78197, Ntn1, Myh10, Ndel1, ENSMUSG00000088787, Vamp2, Chd3, Kdm6b, Senp3, Tnfsf13os, Chrnb1, 2810408A11Rik,
Neurl4, Gps2, Gm21988, Rnasek, Rpl23a-ps2, Rpain, Nup88, 9230020A06Rik, Cluh, ENSMUSG00000085088, Myo1c, Ywhae, Git1, Gm11199, Rab11fip4os2, ENSMUSG00000098995, Slfn4, Taf15, Ccl3, Ddx52, Ppm1d, Brip1, Brip1os, Dhx40, Dynll2,
Dgke, ENSMUSG00000089485, Cox11, Stxbp4, Mycbpap, Xylt2, Gm11542, Samd14, Itga3, Fam117a, Gm11521, Snx11, Scrn2, Gm11573, Tbx21, Tbkbp1, Spmap1, Snora21, Rpl23, Plxdc1, Gm11631, Mien1, Gm12352, Cdc6, ENSMUSG00000064491,
Smarce1, Krtap17-1, ENSMUSG00000091478, Fkbp10, Klhl11, ENSMUSG00000065820, Meox1, 4930417O22Rik, Adam11, Fmnl1, ENSMUSG00000082706, Tlk2, ENSMUSG00000099681, Mrc2, Strada, Gna13, Gm11696, ENSMUSG00000086733, Abca6, Cdr2l, Kctd2, Atp5pd, Slc16a5, ENSMUSG00000085651, Unc13d,
Trim47, Galr2, Exoc7, Rhbdf2, Cygb, Endov, A930037H05Rik, ENSMUSG00000085501, 0610009L18Rik, Actg1, Sirt7, Mir6936, Rac3, Dcxr, Hmga1b, Gm28192, Adcy3, Mfsd2b, Gdf7, Pum2, Wdr35, Lpin1, Ntsr2, Gm36495, Slc66a3,
Gm22748, Gm48398, Gm47385, Mboat2, 2900060N12Rik, Dcdc2c, Gm48100, Slc26a4, Bcap29, ENSMUSG00000112569, F730043M19Rik, ENSMUSG00000089043, Arl4a, Arl4aos, Baz1a, Gm20403, Insm2, Fancm, Gm47870, Sos2, Pcnx4, Six4, ENSMUSG00000066457, Hspa2, 4930426I24Rik,
Rab15, 9430078K24Rik, Gm47765, Slc10a1, Med6, Papln, Dnal1, Pnma1, Rnf113a2, Gm48709, Tmed8, Samd15, Gm47742, Ston2, Flrt2, Foxn3, 1700064M15Rik, Kcnk13, Gm48381, Fbln5, Rin3, Ifi27, Serpina3g, Evl, Gm16596,
Slc25a47, Begain, Trmt61a, Cdca4, Gpr132, Ighv1-49, Ptprn2, Gm28155, Chrm3, Gpr137b-ps, A530046M15Rik, Trim27, H1f5, H2bc22, H2ac22, ENSMUSG00000106281, H4c18, ENSMUSG00000106440, H2bc12, H2ac12, ENSMUSG00000104608, Ripor2, Sox4, 1700018A04Rik, Foxf2,
Slc22a23, ENSMUSG00000113170, ENSMUSG00000114708, ENSMUSG00000114732, Dsp, ENSMUSG00000103789, Slc35b3, ENSMUSG00000096932, Ofcc1, Tfap2a, Nol7, Mcur1, ENSMUSG00000113553, Cap2, ENSMUSG00000114752, Nhlrc1, Phf2, ENSMUSG00000086889, Gm48052, Macroh2a1, Neurog1, Trpc7, ENSMUSG00000114526, Zfp808, Platr25,
ENSMUSG00000089854, Cdk20, ENSMUSG00000113696, Gm47194, Zfp369, Gm28557, Zfp748, 9430065F17Rik, Gm48894, Zfp273, ENSMUSG00000051805, Med10, Gm23127, ENSMUSG00000081816, Rfesd, Mctp1, Nr2f1, Gm48155, Mef2c, Hapln1, Acot12, 4833422C13Rik, Zcchc9, Fam151b, Mtx3,
Homer1, Scamp1, F2rl1, Gcnt4, Arhgef28, Gm807, Naip2, Cdk7, Ccnb1, Gm47008, Gm47851, Nln, Sgtb, Dimt1, AI197445, Gm48876, Slc38a9, Mir449a, Mir449b, Gzmk, Esm1, 4921509O07Rik, 4930544M13Rik, 4930467J12Rik, Gng2,
Lrmda, Rps24, 4930572O13Rik, Arhgef3, Chdh, Timm23, Parg, Drgx, Anxa8, Gm49032, Ero1a, Psmc6, Gm49125, Gm15222, Gm48917, Gm49303, Trdd2, Traj39, Traj38, Mmp14, Lrp10, ENSMUSG00000115767, Ajuba, 4931414P19Rik, Cdh24,
Gm17606, Slc7a8, Slc22a17, Gm49130, Ltb4r2, Nfatc4, Sdr39u1, Gjb2, Cryl1, Fgf9, Gm37820, Rnaseh2b, Gm4131, Fam167a, Kif13b, Ebf2, Fndc3a, Gm49131, Htr2a, Serp2, ENSMUSG00000115637, Sugt1, Gm9275, Pcdh9, Obi1,
Gm49035, Gpr18, Zic2, Basp1, Ank, Otulin, Matn2, Gm34150, Gm49397, Azin1, Lrp12, Eny2, Nudcd1, Ccn3, Gm26684, Sack1a, 9130401M01Rik, Mtss1, Sla, St3gal1, Gpr20, Mafa, Gsdmd, Adck5, Tonsl,
ENSMUSG00000095245, Sh3bp1, Mir33, Septin3, Gm29019, ENSMUSG00000075511, Mirlet7b, Mirlet7c-2, Shank3, Pdzrn4, Yaf2, Zcrb1, Pphln1, Twf1, Gm49173, Slc48a1, Col2a1, Or11m3, Snora2b, Tuba1c, Spats2, Tmt1a2, Methig1, Bin2, Scn8a,
Krt79, Eif4b, Spryd3, ENSMUSG00000052414, Atf7, Hoxc13, Hoxc8, D930007P13Rik, Itga5, Naa60, ENSMUSG00000005983, Ift38, ENSMUSG00000103481, Hmox2, Emp2, Mrtfb, 2310015D24Rik, Gm15868, Spag6l, Serpind1, Gm6048, Gsc2, Rtn4r, Tbx1, Dvl3

Transcription factor: Runx2 (runt related transcription factor 2)
